# hypertrophic pyloric stenosis

Organism: Rattus norvegicus
Source: Alliance of Genome Resources disease annotations
Evidence codes: IEA electronic annotation

A pyloric stenosis characterized by the enlargement of the muscle surrounding the pylorus, causing severe projectile non-bilious vomiting.

Associated genes (1):
- Nos1 (nitric oxide synthase 1): implicated via orthology, IEA based on Nos1 (Mmu)

Identifier: DOID:12638
Synonyms: congenital hypertrophic pyloric stenosis; congenital or infantile stricture of pylorus; MIM:PS179010
Parent terms: is a pyloric stenosis
